Organism: Drosophila melanogaster
Source: Gene Ontology annotations
Aspect: biological process
Evidence codes: IMP mutant phenotype

Genes annotated directly (1):
- Apoltp (Apolipoprotein lipid transfer particle): involved in, IMP PMID:22844248

GO term: acylglycerol transport
The directed movement of an acylglycerol into, out of or within a cell, or between cells, by means of some agent such as a transporter or pore. An acylglycerol is any mono-, di- or triester of glycerol with (one or more) fatty acids.
Identifier: GO:0034196
Synonyms: glyceride transport
Parent terms: is a lipid transport
